microRNA set: polysaccharide binding (GO:0030247)
Species: Mus musculus
Database: miEAA, GO Annotations indirect mature

microRNAs (32):
mmu-miR-342-3p, mmu-miR-3072-3p, mmu-miR-10b-5p, mmu-miR-466i-5p, mmu-miR-5101, mmu-miR-1188-5p, mmu-miR-876-5p, mmu-miR-323-5p, mmu-miR-339-5p, mmu-miR-709, mmu-miR-669m-5p, mmu-miR-466n-5p, mmu-miR-466h-5p, mmu-miR-698-3p, mmu-miR-129-5p, mmu-miR-3062-5p, mmu-miR-1199-5p, mmu-miR-466j, mmu-miR-1903, mmu-miR-466i-3p, mmu-miR-466d-5p, mmu-miR-706, mmu-miR-362-3p, mmu-miR-466k, mmu-miR-3082-5p,
mmu-miR-466l-5p, mmu-miR-329-3p, mmu-miR-466m-5p, mmu-miR-10a-5p, mmu-miR-124-3p, mmu-miR-1224-5p, mmu-miR-298-5p
